Transcription factor: ZNF518A (zinc finger protein 518A)
Species: Homo sapiens
Database: ChEA3 tissue library, skin
Content: genes co-expressed with the factor in samples of this tissue

Co-expressed genes (300):
FAAH2 CTD-3018O17.5 CEP162 OR4C5 RP11-441M10.1 CSPG4P12 RP11-178C3.6 CHCHD4P4 RP11-40C6.2 RP11-524O24.2 OR52V1P RP11-3B12.4 ALG1L10P TUT7 MKNK1 CEPT1 RPL37P25 GTF2IRD1P1 LARP1B ZNF211 RP11-210N13.1 PPHLN1 ABCD3 REP15 AC140076.1
ARL4AP2 SSUH2 CFAP144P1 BBX MTRF1L RP1-99E18.2 AL355480.4 CCDC66 AGO3 RP11-262M14.2 AC079907.1 PPP3CC PABPC1L RP11-668G10.2 SEPTIN1 PPM1A SUCO RP11-107P7.6 NEMF SLC16A7 RP11-367H5.8 TDP1 ZNF33B PHF20L1 POLH
HYKK MLLT10 TMLHE AGER SEPSECS IREB2 RIF1 TUBB1 EXOSC3 VPS26BP1 KLHL20 BRWD3 AC009120.3 ZBTB9 RALGAPA1 TAF7L COX7CP1 FRG2B LRRC58 FAM133B BPTF USP33 CLASP2 UBE3A ZBTB37
UNC13B BRWD1 LNPK HMGB1P3 MTND5P15 UBN2 PGAP1 ATF7IP2 UBR5 TMEM135 PKN2 ALG10B SLCO6A1 MAGI2 TIA1 SRSF8 SNX13 RP11-824M15.3 RIDA VPS13C QKI AMY2B LRCH1 RBM39 RP11-316K19.3
ATAD2B AK5 MYRF ARFGEF1 N4BP2L2 RP11-437B10.1 MKLN1 ACAP2 AC008074.1 SMAD4 ABCA5 AGL MAP3K1 RP5-854E16.2 XIAP MAP4K3 ZNF431 DPP8 FRYL APPL1 ARL4A DMXL1 RP11-15B24.5 BTAF1 MBTD1
RABGAP1L DENR AHI1 KCTD3 SLC35A3 EFCAB12 MON2 PANK3 MTND1P15 ZDHHC21 PTAR1 ANKRD36 CENPC PEX1 NUFIP2 ATF7IP N4BP2 UBR3 ZNF736 VPS13A ZDHHC17 CNTNAP3 ZNF280D BRAF TMEM106B
HEATR5B RP11-1023L17.1 GARRE1 AKAP19 SHPRH SESN3 ESF1 TMEM87A MAP3K2 ANKRD13C ZMAT1 PIKFYVE ZNF626 SIGLEC9 APLF RNF125 BDP1 BAZ2B CFAP97 FGD4 SMAD5 PAXBP1 LRBA RP11-346E8.1 CCDC138
ALG1L2 RBM26 ZC3H6 TMEM221 SYCP2 ZC3H11A ARHGAP5 BMPR1A CACNB4 CREB1 AP3M2 SF3B1 GNPDA2 SENP7 TAPT1 SP3 FER SLC16A10 TUT4 NHLRC2 BCL2 SMIM7 FAM135A TRPM7 WDFY3
ATP5MC1P5 ANGEL2 CHD9 KANSL1L ATP8A1 OSBPL8 PHIP MARCHF1 GAPDHP59 REST PARP11 CEP120 DENND6A CPSF6 SGK3 BLTP1 ICE2 HIPK3 ZNF658 MFSD1P1 SLC2A13 PRP4K INTS6L JMY PRR13P5
SLMAP U2SURP B3GALNT2 CTD-2060C23.1 FSD1L MIB1 OR7E2P ZMYM2 RPL7L1P4 TRAPPC11 FOXN2 SETX SMARCAD1 ZBTB10 HNRNPCP9 ARHGAP42 CD200R1 CCNB2P1 ABCA10 ITGA9 ZNF780A XRN1 TRBV12-4 LRRK2 PUS7L
DHX36 ELK4 CEP350 SCTR ABCA9 DICER1 TRMT10A RSBN1L ST3GAL6 RAB3IP SP4 PNISR RP13-228J13.5 SNAP23 HYCC2 DNAJB14 CPLANE1 RIMKLB SENP6 C9orf72 ARL5A CHKA MAN1A2 RP11-484L7.2 ZNF644
ARAP2 TC2N N4BP2L1 AKAP9 ABCA6 RASA2 OXR1 DCK LNPEP EMSY ZNF548 LARP1BP1 SFMBT2 OGA RPL7L1P12 CTDSPL2 DLGAP1 BKGD RMND5A EPS15 DDX17 YTHDC2 SMG1 TTC6 RPL30P11
